Organism: Macaca mulatta
Source: Gene Ontology annotations
Aspect: biological process
Evidence codes: IBA biological aspect of ancestor; IEA electronic annotation

Genes annotated directly (4):
- POLR1E (RNA polymerase I subunit E): involved in, IBA
- TAF1B (TATA-box binding protein associated factor, RNA polymerase I subunit B): involved in, IEA
- TAF1C (TATA-box binding protein associated factor, RNA polymerase I subunit C): involved in, IEA
- UBTF (upstream binding transcription factor): involved in, IEA

GO term: RNA polymerase I preinitiation complex assembly
The formation of a large multiprotein-DNA complex that self-assembles on gene promoter through the sequential recruitment of the general initiation factors that compose the preinitiation complex (PIC) (which includes including UBF, SL1, RRN3 and TBP in human). The PIC engages RNA polymerase I on its DNA template strand and sparks polymerization of the first few RNA nucleotides.
Identifier: GO:0001188
Synonyms: RNA polymerase I transcriptional preinitiation complex assembly
Parent terms: is a transcription preinitiation complex assembly; part of transcription initiation at RNA polymerase I promoter
